Structure: CP1
Species: Caenorhabditis elegans
Database: Alliance of Genome Resources curated wild-type expression
Description: Male specific cell in ventral cord, not reconstructed
Identifier: WBbt:0004901
Parent terms: is a CP neuron; is a serotonergic neuron

Genes expressed here (1):
- tph-1 (Biopterin-dependent aromatic amino acid hydroxylase family profile domain-containing protein): (Nematoda Life Stage, in situ reporter) PMID:33378642
